CHEMBL1077391
Homo sapiens, DSigDB

Evidence: ChEMBL activity

Targets (3):
- GABRG2 (gamma-aminobutyric acid type A receptor subunit gamma2)
- GABRA5 (gamma-aminobutyric acid type A receptor subunit alpha5)
- GABRB3 (gamma-aminobutyric acid type A receptor subunit beta3)
